Set: Nitric Oxide Stimulates Guanylate Cyclase R-HSA-392154
Species: Homo sapiens
Database: Enrichr library Reactome 2022
Set type: genes taking part in a curated pathway
Resource: https://reactome.org/download-data

Genes (21):
- PDE1B (phosphodiesterase 1B)
- NANOS2 (nanos C2HC-type zinc finger 2)
- NANOS3 (nanos C2HC-type zinc finger 3)
- GUCY1A1 (guanylate cyclase 1 soluble subunit alpha 1)
- KCNMB3 (potassium calcium-activated channel subfamily M regulatory beta subunit 3)
- PDE11A (phosphodiesterase 11A)
- PRKG2 (protein kinase cGMP-dependent 2)
- IRAG1 (inositol 1,4,5-triphosphate receptor associated 1)
- PDE9A (phosphodiesterase 9A)
- GUCY1A2 (guanylate cyclase 1 soluble subunit alpha 2)
- PDE1A (phosphodiesterase 1A)
- PDE5A (phosphodiesterase 5A)
- PRKG1 (protein kinase cGMP-dependent 1)
- GUCY1B1 (guanylate cyclase 1 soluble subunit beta 1)
- NANOS1 (nanos C2HC-type zinc finger 1)
- ITPR1 (inositol 1,4,5-trisphosphate receptor type 1)
- KCNMA1 (potassium calcium-activated channel subfamily M alpha 1)
- PDE10A (phosphodiesterase 10A)
- KCNMB4 (potassium calcium-activated channel subfamily M regulatory beta subunit 4)
- PDE2A (phosphodiesterase 2A)
- KCNMB1 (potassium calcium-activated channel subfamily M regulatory beta subunit 1)
